Organism: Gallus gallus
Source: miRDB v6.0
Method: targets predicted by MirTarget, scored from 50 to 100; a score above 80 is most likely real

Predicted targets, score 80 to 90 (43):
TOP1 PSEN2 GABRA4 CHKA PRICKLE2 TBL1XR1 DPH6 SPIA3 PAK1 AGFG1 KDM6A SEC14L1 CARF SLC4A4 SEC63 PLRG1 NCAM2 ADAMTS6 XKR6 MOV10 CASP7 C1QTNF8 MIS18A ACER3 RGMB
HECW2 BTBD1 PPIC ATP2B4 CNTN4 GLCCI1 GTF2A1 LYRM7 UBE2H MGEA5 POR MTSS1 KLHL2 CLIC5 HTATSF1 PAQR8 NMT2 PDPN

Predicted targets, score 90 to 100 (20):
- ASXL1 (additional sex combs like 1, transcriptional regulator)
- BCL10 (BCL10 immune signaling adaptor)
- BCL11A (BCL11 transcription factor A)
- CDH22 (cadherin 22)
- CHODL (chondrolectin)
- DDX42 (DEAD-box helicase 42)
- FGF1 (fibroblast growth factor 1)
- LARP1 (La ribonucleoprotein domain family member 1)
- MAGI1 (membrane associated guanylate kinase, WW and PDZ domain containing 1)
- MFN2 (mitofusin 2)
- NOX4 (NADPH oxidase 4)
- NR2C2 (nuclear receptor subfamily 2 group C member 2)
- PROSER1 (proline and serine rich 1)
- RAD21 (RAD21 cohesin complex component)
- SLC44A3 (solute carrier family 44 member 3)
- SLC9A3 (solute carrier family 9 member A3)
- SRSF1 (serine and arginine rich splicing factor 1)
- YTHDC1 (YTH domain containing 1)
- ZBTB25 (zinc finger and BTB domain containing 25)
- ZMIZ1 (zinc finger MIZ-type containing 1)

Transcript models since retired from RefSeq, score 80 or more (32):
XM_004942633, XM_015273193, XM_015273257, XM_015276405, XM_015276406, XM_015276407, XM_015276408, XM_015276409, XM_015280040, XM_015280395, XM_015280856, XM_015281400, XM_015281666, XM_015283792, XM_015288288, XM_015288290, XM_015289212, XM_015289489, XM_015290490, XM_015290727, XM_015290729, XM_015293842, XM_015295712, XM_015295713, XM_015295714,
XM_015295715, XM_015295717, XM_015297041, XM_015299325, XM_415450, XM_416217, XM_421946

microRNA: gga-miR-1771
